Relations of Homo sapiens SLC44A5 in MSigDB transcription factor motif sets, through Pathway Commons

SLC44A5 has its expression controlled by ATF3; CDC5L; MEF2A.